Relations of Homo sapiens UACA in curated interaction databases, through Pathway Commons

UACA interacts with AHCY (IntAct) [PMID 28877994]; AHCYL1 (IntAct/BioGRID) [PMID 32296183]; ANKRD28 (IntAct/BioGRID) [PMID 23414517]; ANLN (IntAct/BioGRID) [PMID 26496610, 33961781]; APEX1 (BioGRID) [PMID 28986522]; ATF1 (BioGRID) [PMID 25192599]; BAG6 (IntAct/BioGRID) [PMID 26496610]; BCAR1 (IntAct) [PMID 28007913]; BMI1 (IntAct) [PMID 34316702]; BORCS6 (IntAct/BioGRID) [PMID 26186194, 28514442, 33961781, 34079125]; BRK1 (BioGRID) [PMID 33961781]; BTF3 (BioGRID) [PMID 33644029]; BTN3A1 (BioGRID) [PMID 33961781]; C11orf52 (BioGRID) [PMID 34079125]; CCDC102B (IntAct/BioGRID) [PMID 28514442]; CCDC125 (IntAct/BioGRID) [PMID 32296183]; CCDC61 (IntAct) [PMID 31789463]; CD2AP (IntAct) [PMID 31413325]; CDC5L (IntAct) [PMID 31413325]; CDH1 (BioGRID) [PMID 25468996]; CELSR3 (IntAct/HPRD) [PMID 12421765, 14681467]; CFTR (IntAct) [PMID 29924966, 36012204]; CORO6 (IntAct/BioGRID) [PMID 28514442, 33961781]; CTDP1 (IntAct/BioGRID) [PMID 31240132]; CTNNB1 (BioGRID) [PMID 27684187].
UACA interacts with CTTN (IntAct) [PMID 28877994]; CXCL6 (BioGRID) [PMID 33961781]; CYLD (BioGRID) [PMID 31067453]; DISC1 (IntAct) [PMID 31413325]; DNAJC5 (BioGRID) [PMID 33957083]; ENTHD1 (BioGRID) [PMID 33961781]; EPHB2 (IntAct/BioGRID) [PMID 35384245]; ESR1 (IntAct/BioGRID) [PMID 31527615]; FBXO25 (BioGRID) [PMID 20473970]; FBXW7 (BioGRID) [PMID 33658012]; FGD5 (BioGRID) [PMID 33762435]; FGF4 (BioGRID) [PMID 33961781]; FGFR1 (IntAct/BioGRID) [PMID 35384245]; FGFR4 (IntAct/BioGRID) [PMID 35384245]; FUS (BioGRID) [PMID 25192599]; GAGE5 (BioGRID) [PMID 33961781]; GJA1 (BioGRID) [PMID 34079125]; GLDC (BioGRID) [PMID 34244482]; GRB2 (IntAct) [PMID 12577067]; GUCY1B1 (IntAct/BioGRID) [PMID 28514442, 33961781]; HDAC6 (BioGRID) [PMID 35676659]; HDLBP (BioGRID) [PMID 36244648]; HIF1A (IntAct/BioGRID) [PMID 26496610]; HIF1AN (IntAct/DIP/BioGRID) [PMID 17003112]; HNF1B (BioGRID) [PMID 27684187].
UACA interacts with HNRNPL (BioGRID) [PMID 28611215]; HRAS (IntAct/BioGRID) [PMID 30194290, 30639242]; IFI16 (BioGRID) [PMID 25693804]; IFT22 (BioGRID) [PMID 33961781]; INSYN1 (BioGRID) [PMID 33961781]; ISG15 (BioGRID) [PMID 33024031]; JPH1 (IntAct/BioGRID) [PMID 23414517]; JPH4 (IntAct/BioGRID) [PMID 28514442, 33961781]; KCNK3 (IntAct) [PMID 36012204]; KIF14 (BioGRID) [PMID 31586073]; KIF20A (BioGRID) [PMID 31586073]; KRAS (IntAct/BioGRID) [PMID 30194290, 30639242, 34079125]; KRT31 (IntAct/BioGRID) [PMID 32296183]; KRT40 (IntAct/BioGRID) [PMID 25416956]; KRT8 (IntAct/BioGRID) [PMID 30021884]; L1TD1 (IntAct/BioGRID) [PMID 26496610]; LRRC31 (BioGRID) [PMID 33005030]; LYN (BioGRID) [PMID 34079125]; MAB21L2 (IntAct/BioGRID) [PMID 30833792]; MAP3K3 (IntAct) [PMID 14743216]; MCC (BioGRID) [PMID 33961781]; MED14 (BIND/BioGRID/HPRD) [PMID 15604093]; MEPCE (BioGRID) [PMID 29845934]; MIS18A (IntAct/BioGRID) [PMID 28514442, 33961781]; MYC (BioGRID) [PMID 35013218].
UACA interacts with MYH9 (IntAct/BioGRID) [PMID 26496610]; MYLK (BioGRID) [PMID 36736316]; NAPA (IntAct) [PMID 28877994]; NAPG (IntAct) [PMID 28877994]; NDC80 (BioGRID) [PMID 34079125]; NFKBIE (IntAct) [PMID 14743216]; NRAS (IntAct/BioGRID) [PMID 30194290, 30639242]; NRDC (BioGRID) [PMID 22294699]; NUPR1 (BioGRID) [PMID 32780723]; OCLN (BioGRID) [PMID 34079125]; PAN2 (BioGRID) [PMID 23398456]; PARD3 (BioGRID) [PMID 34079125]; PHGDH (IntAct) [PMID 28877994]; PICK1 (IntAct/BioGRID) [PMID 26186194, 28514442, 31413325, 33961781]; PKHD1 (BioGRID) [PMID 34079125]; PLEKHA7 (IntAct) [PMID 28877994]; PNMA5 (IntAct/BioGRID) [PMID 28514442, 33961781]; PPP1CB (IntAct/BioGRID) [PMID 26496610, 28330616]; PPP1CC (BioGRID) [PMID 30344098]; PPP1R12A (IntAct/BioGRID) [PMID 28330616]; PRKAR1B (IntAct/BioGRID) [PMID 32296183]; PRKN (BioGRID) [PMID 35987950]; RAB35 (BioGRID) [PMID 34079125]; RABEP1 (BioGRID) [PMID 22939629]; RABEP2 (BioGRID) [PMID 33961781].
UACA interacts with RAC3 (BioGRID) [PMID 31871319]; RAF1 (BioGRID) [PMID 36244648]; REL (IntAct) [PMID 14743216]; RGS3 (IntAct/BioGRID) [PMID 28514442, 33961781]; RHOB (BioGRID) [PMID 31871319, 34079125]; RHOF (BioGRID) [PMID 31871319]; RHOG (BioGRID) [PMID 31871319]; RHOH (BioGRID) [PMID 31871319]; RILP (BioGRID) [PMID 33961781]; RNASEH1 (BioGRID) [PMID 33961781]; RNF2 (BioGRID) [PMID 24457600]; RNF213 (IntAct/BioGRID) [PMID 30833792]; RNF38 (BioGRID) [PMID 35568845]; RPN1 (IntAct) [PMID 28877994]; RPRD1B (IntAct) [PMID 28877994]; RPSA (IntAct) [PMID 28877994]; RRBP1 (IntAct) [PMID 28877994]; RSPRY1 (IntAct) [PMID 28877994]; RTP2 (IntAct/BioGRID) [PMID 32296183]; SAFB (IntAct) [PMID 28877994]; SDC4 (IntAct) [PMID 28877994]; SEC13 (IntAct) [PMID 28877994]; SEC23A (IntAct) [PMID 28877994]; SEC23B (IntAct) [PMID 28877994]; SEC24C (IntAct) [PMID 28877994].
UACA interacts with SEH1L (IntAct) [PMID 28877994]; SEMA7A (IntAct) [PMID 28877994]; SEPHS1 (IntAct) [PMID 28877994]; SEPTIN2 (IntAct) [PMID 28877994]; SEPTIN7 (IntAct) [PMID 28877994]; SERPINH1 (IntAct) [PMID 28877994]; SET (IntAct) [PMID 28877994]; SETD1A (IntAct) [PMID 28877994]; SF1 (IntAct) [PMID 28877994]; SFPQ (IntAct) [PMID 28877994]; SGF29 (IntAct) [PMID 28877994]; SGTA (IntAct) [PMID 28877994]; SH3BGRL (BioGRID) [PMID 33961781]; SH3GL1 (IntAct) [PMID 28877994]; SH3KBP1 (IntAct) [PMID 28877994]; SHKBP1 (IntAct) [PMID 28877994]; SIPA1L3 (IntAct) [PMID 28877994]; SLBP (IntAct) [PMID 28877994]; SLITRK2 (BioGRID) [PMID 33961781]; SMN1 (IntAct) [PMID 28877994]; SMN2 (IntAct) [PMID 28877994]; SMTN (IntAct) [PMID 28877994]; SNRNP70 (IntAct) [PMID 28877994]; SNW1 (IntAct) [PMID 28877994]; SNX9 (IntAct) [PMID 28877994].
UACA interacts with SORBS1 (IntAct) [PMID 28877994]; SORBS2 (IntAct) [PMID 28877994]; SORT1 (IntAct/BioGRID) [PMID 26496610]; SPINT1 (IntAct) [PMID 28877994]; SPTAN1 (IntAct) [PMID 28877994]; SPTBN1 (IntAct) [PMID 28877994]; SQSTM1 (IntAct) [PMID 28877994]; SRC (IntAct) [PMID 28877994]; SRRM2 (IntAct) [PMID 28877994]; SRRT (IntAct) [PMID 28877994]; SSR1 (IntAct) [PMID 28877994]; STAMBP (IntAct/BioGRID/HPRD) [PMID 16730941]; STAU1 (BioGRID) [PMID 36232890]; STOML2 (IntAct) [PMID 28877994]; STON2 (IntAct) [PMID 28877994]; STX4 (BioGRID) [PMID 34079125]; SYNC (IntAct/BioGRID) [PMID 28514442, 33961781]; SYNCRIP (IntAct/BioGRID) [PMID 26496610]; TIGD7 (IntAct/BioGRID) [PMID 26186194, 28514442, 33961781]; TNIK (IntAct) [PMID 31413325]; TP63 (IntAct/BioGRID) [PMID 20085233]; TRIM33 (BioGRID) [PMID 31753913]; TRIM67 (BioGRID) [PMID 36215168]; TRIOBP (BioGRID) [PMID 33961781]; UBE2M (BioGRID) [PMID 28581483].
UACA interacts with UBQLN2 (IntAct/BioGRID) [PMID 32296183]; USP48 (BioGRID) [PMID 22939629, 33903120]; VIM (IntAct/BioGRID) [PMID 30021884]; VTN (IntAct/BioGRID) [PMID 28514442, 33961781]; WDR77 (BioGRID) [PMID 28977470]; WHAMMP3 (BioGRID) [PMID 33961781]; WIZ (IntAct/BioGRID) [PMID 26496610]; WWP2 (BioGRID) [PMID 25071155]; YAP1 (BioGRID) [PMID 30472188]; YWHAB (IntAct/BioGRID) [PMID 28514442, 33961781]; YWHAG (IntAct/BioGRID) [PMID 28514442, 33961781]; YWHAH (IntAct/BioGRID) [PMID 28514442, 33961781]; YWHAQ (IntAct/BioGRID) [PMID 28514442, 33961781]; YWHAZ (IntAct/BioGRID) [PMID 28514442, 33961781]; ZBTB18 (IntAct) [PMID 35800763]; ZFP36L2 (BioGRID) [PMID 29449217]; ZUP1 (BioGRID) [PMID 29576527].